Ixodes persulcatus: curated Gene Ontology annotations
Source: UniProt-GOA
Evidence codes: IDA direct assay

receptor ligand activity (molecular function, GO:0048018)
- Def1 (Defensin-1): enables, IDA (has input UniProtKB:Q96LB2; part of sensory perception of itch) PMID:33358893; enables, IDA (has input UniProtKB:Q8CIP3; part of sensory perception of itch) PMID:33358893

defense response to Gram-positive bacterium (biological process, GO:0050830)
- Def1: involved in, IDA PMID:19604312

sensory perception of itch (biological process, GO:0160025)
- Def1: involved in, IDA PMID:33358893
